Ovariain_Zhang05_13genes
Homo sapiens, GeneSigDB

TABLE THREE Apoptosis-related genes regulated by 1 25-(OH)2D3 a q value refers to the possibility of a false positive for a specific gene by SAM analysis

Tissue: Ovarian
Study organism: Human
Platform: affy_U133A
Source paper: PMID 16093247, Table31

Genes (12):
- TGFB1 (transforming growth factor beta 1)
- PDCD4 (programmed cell death 4)
- ABL1 (ABL proto-oncogene 1, non-receptor tyrosine kinase)
- CSE1L (chromosome segregation 1 like)
- GADD45A (growth arrest and DNA damage inducible alpha)
- TNFRSF10D (TNF receptor superfamily member 10d)
- FAS (Fas cell surface death receptor)
- TNFRSF10B (TNF receptor superfamily member 10b)
- API5 (apoptosis inhibitor 5)
- TNFSF10 (TNF superfamily member 10)
- BNIP2 (BCL2 interacting protein 2)
- CASP7 (caspase 7)
